# L-threonine metabolic process

Organism: Rattus norvegicus
Source: Gene Ontology annotations
Aspect: biological process
Evidence codes: ISO sequence orthology

The chemical reactions and pathways involving threonine (2-amino-3-hydroxybutyric acid), a polar, uncharged, essential amino acid found in peptide linkage in proteins.

Genes annotated directly (1):
- Phgdh (phosphoglycerate dehydrogenase): acts upstream of or within, ISO

Further genes annotated to more specific terms (3):
- Tdh (L-threonine dehydrogenase)
- Sds (serine dehydratase)
- Gcat (glycine C-acetyltransferase)

Identifier: GO:0006566
Synonyms: threonine metabolism
Parent terms: is a proteinogenic amino acid metabolic process
Child terms with annotated genes: L-threonine catabolic process (3)
